Organism: Homo sapiens
Source: ChEA3, ARCHS4 co-expression library
Content: the 300 genes whose expression follows the factor's most closely across public RNA-seq samples

Co-expressed genes (300):
FAM163A, MTND2P3, AGGF1P8, RNASE11, RBMXL1, OR2A14, PPP6R2P1, SETD1A, TRIM33, PSMD11, AGGF1P7, RPL5P19, FLVCR1, CARMIL3, ZMYM6, TBC1D29P, SLC22A20P, ARL8A, TEX13A, PRKD2, RPS27AP14, USP11, FAM27D1, HSP90AA5P, SPOCK2,
PIGL, ZNF382, DEFB108B, ZNF44, RBMXP1, FNTB, PMS2P11, SEC14L3, SYTL4, DDX39A, RNASE10, CIMIP4, ZNF101, FAM182B, GPR75, VSTM4, FAM131A, NXT1, RRN3P1, DUS3L, RFC5, EP300, POLN, NXT1P1, GUK1,
KRT8P17, GPX6, PINLYP, GGT6, GABRG3, CYP3A43, ZNF529, PPP4R3A, IRF9, IGHV3-35, ARL4AP1, BMS1P17, NBPF12, KDM2B, OR7D2, ACIN1, AGGF1P6, JMY, BTBD6, ABCC13, CHD3, PTGES3L, NSDHL, TCF23, SLC9A4,
MID1IP1, VAX1, USP16, OR4A49P, AGGF1P4, TMEM105, LSM3P4, NOL9, ACADSB, AGGF1P5, ZNF233, KCNV1, ZNF99, PRELID1P1, BBS5, CICP8, CIMIP2A, MTND4P30, CDK5RAP1, NFATC3, ZNF445, AMER2, UBE2FP1, OR4C9P, CATSPERG,
POMZP3, XRRA1, RPGRIP1L, THOC5, EGFL8, PECR, F2RL3, TLE3, COPS7B, CCDC149, THAP12P9, ZNF8, FAM221A, CYP4F8, MANSC1, FUT3, PNPT1, CSRNP1, ZNF157, FDXACB1, CCR4, BTBD6P1, ORC4, GSTT4, NOS2P3,
TFDP3, GGNBP1, FOXL2NB, SPACA6, HOGA1, OR2A25, SF1, ZNF774, CXXC1, THOC1, ZBTB8B, NR4A2, ZNF568, ESCO1, LMX1B, USHBP1, BEAN1, SCLY, PDCD6IPP2, HCAR1, DHFR2, ZNF793, ACTBP12, B4GALNT2, CEP41,
TSLIG3C, PSAT1P2, SEC14L4, SPATA31E3P, ZNF556, TOGARAM1, RPL23AP87, ZNF17, CA5A, ZNF519, MTND1P10, ZNF724, GK5, ZNF663P, ARHGDIG, RFXANK, CEACAM22P, RGPD5, NFKB2, PCDHB1, DLX4, FBXL8, LAMTOR3P2, ZNF713, HERC2P8,
DAND5, MAP3K15, UBE2Q2P2, DDX50P1, HERC2P5, RBM48, BRD8, LHFPL5, NPFFR1, ACTG1P9, VN2R3P, TIAM2, ATP1A4, MPV17L, ZNF506, TUBB4BP3, PRMT1P1, CFAP92, C2CD3, FGF13, UGT1A7, DHODH, ANKLE1, PACRGL, PCDHA4,
KIR3DX1, HDGF, HIGD2B, RINL, NACC1, BCAS4, ABCA8, KCNJ14, TRIM68, CABP4, SH2D3A, TMEM266, ZNF843, TMEM115, ATG2A, PSPN, GUSBP2, RHNO1, GRIN3B, ENOSF1, S1PR4, HSD11B1L, ZNF891, SACK1C, LDHAL6CP,
HTR1D, OLA1P3, HSP90AB7P, CCNB3P1, SUCLG2P2, TRIM73, SUZ12P1, DISP2, PCDHGA8, TPRXL, LRRC49, ZNF527, CHRM5, RASGRP3, TCTN1, NELFB, TRAF7, PPP5D1P, LRRC59, NR2C1, GALR1, RPS28, PTGIS, U2AF2, IZUMO2,
PTCHD1, SLC52A1, ZNF785, GFRAL, PMCHL2, SLC51A, EIF4G1, TMEM116, KIF6, ZBTB17, TLCD2, UPF1, NUGGC, PTPA, ZNF850, HLA-P, PRPF19, FCRL2, RPS6KA5, ZNF674, GANAB, PTGR2, CDC42BPB, HDLBP, ZNF70,
LETM2, RPS6KL1, MORN3, ZNF273, AP4S1, MCF2L2, SZRD1, CFL1P1, SSX13P, SLC36A2, CYB561A3, SLC27A5, LRRC74B, ZNF555, APH1A, OR4A14P, ATP1B3P1, MBD5, ZDHHC15, ZNF675, ATXN7L3, ZNF737, GYPE, RAB1B, CAPNS1

Transcription factor: ZNF548 (zinc finger protein 548)
